Organism: Homo sapiens
Source: Orphanet rare diseases and associated genes

Associated genes (1):
- HPD (4-hydroxyphenylpyruvate dioxygenase): disease-causing germline mutation(s) (loss of function), PMID:10942115

Disease: Tyrosinemia type 3
A rare inborn error of tyrosine metabolism characterized by mild hypertyrosinemia and increased urinary excretion of 4-hydroxyphenylpyruvate, 4-hydroxyphenyllactate and 4-hydroxyphenylacetate.
Identifier: ORPHA:69723
Parent terms: is a Disorder of tyrosine metabolism; is a Neurometabolic disease
